KRTAP10-5 (Homo sapiens): relations recorded in curated interaction databases

KRTAP10-5 interacts with ADAMTSL4 (IntAct/BioGRID) [PMID 25416956, 32296183]; AEN (IntAct/BioGRID) [PMID 25416956]; ALDH3B1 (IntAct/BioGRID) [PMID 25416956]; AMOTL2 (IntAct/BioGRID) [PMID 25416956]; BCL6B (IntAct/BioGRID) [PMID 25416956]; BMP7 (IntAct/BioGRID) [PMID 25416956]; BYSL (IntAct/BioGRID) [PMID 25416956]; C11orf87 (IntAct/BioGRID) [PMID 25416956]; C17orf50 (IntAct/BioGRID) [PMID 32296183]; CARD9 (IntAct/BioGRID) [PMID 25416956]; CATSPER1 (IntAct/BioGRID) [PMID 32296183]; CHRD (IntAct/BioGRID) [PMID 25416956]; CNNM3 (IntAct/BioGRID) [PMID 25416956]; CREB5 (IntAct/BioGRID) [PMID 25416956, 32296183]; CYSRT1 (IntAct/BioGRID) [PMID 32296183]; DHX57 (IntAct/BioGRID) [PMID 25416956]; ECE1 (IntAct/BioGRID) [PMID 25416956]; EIF4E2 (IntAct/BioGRID) [PMID 25416956]; ENKD1 (IntAct/BioGRID) [PMID 25416956]; FAM74A4 (IntAct/BioGRID) [PMID 25416956]; FAM74A6 (IntAct) [PMID 25416956]; FAM76B (IntAct/BioGRID) [PMID 25416956, 32296183]; FARS2 (IntAct/BioGRID) [PMID 25416956]; FBXO34 (IntAct/BioGRID) [PMID 32296183]; FCHO1 (IntAct/BioGRID) [PMID 32296183].
KRTAP10-5 interacts with GATA1 (IntAct/BioGRID) [PMID 25416956]; GLIDR (BioGRID) [PMID 25416956]; GLRX3 (IntAct/BioGRID) [PMID 25416956, 32296183]; GNE (IntAct/BioGRID) [PMID 25416956]; GOLGA8DP (IntAct) [PMID 25416956]; GOLGA8EP (BioGRID) [PMID 25416956]; GPRIN2 (BioGRID) [PMID 32296183]; HHEX (IntAct/BioGRID) [PMID 25416956]; HOXA1 (IntAct/BioGRID) [PMID 25416956, 32296183]; HPCAL1 (IntAct/BioGRID) [PMID 25416956]; KRTAP1-3 (IntAct/BioGRID) [PMID 32296183]; KRTAP10-3 (BioGRID) [PMID 25416956]; KRTAP10-6 (IntAct/BioGRID) [PMID 32296183]; KRTAP10-7 (IntAct/BioGRID) [PMID 25416956]; KRTAP10-8 (IntAct/BioGRID) [PMID 32296183]; KRTAP11-1 (IntAct/BioGRID) [PMID 32296183]; KRTAP12-1 (IntAct/BioGRID) [PMID 25416956]; KRTAP12-2 (IntAct/BioGRID) [PMID 25416956]; KRTAP13-1 (BioGRID) [PMID 32296183]; KRTAP13-2 (IntAct/BioGRID) [PMID 32296183]; KRTAP2-3 (IntAct/BioGRID) [PMID 25416956]; KRTAP2-4 (BioGRID) [PMID 25416956]; KRTAP26-1 (IntAct/BioGRID) [PMID 25416956]; KRTAP3-2 (IntAct/BioGRID) [PMID 25416956, 32296183]; KRTAP4-12 (IntAct/BioGRID) [PMID 25416956].
KRTAP10-5 interacts with KRTAP4-2 (IntAct/BioGRID) [PMID 25416956, 32296183]; KRTAP4-4 (IntAct/BioGRID) [PMID 32296183]; KRTAP5-6 (IntAct/BioGRID) [PMID 25416956]; KRTAP5-9 (IntAct/BioGRID) [PMID 25416956, 32296183]; KRTAP9-2 (IntAct/BioGRID) [PMID 25416956]; KRTAP9-3 (IntAct/BioGRID) [PMID 32296183]; KRTAP9-4 (IntAct/BioGRID) [PMID 25416956]; KRTAP9-8 (IntAct/BioGRID) [PMID 32296183]; LCE1B (IntAct/BioGRID) [PMID 25416956, 29892012, 32296183]; LCE1C (IntAct/BioGRID) [PMID 32296183]; LCE1D (IntAct/BioGRID) [PMID 32296183]; LCE1E (IntAct/BioGRID) [PMID 32296183]; LCE2A (IntAct/BioGRID) [PMID 25416956, 32296183]; LCE2C (IntAct/BioGRID) [PMID 32296183]; LCE2D (IntAct/BioGRID) [PMID 25416956]; LCE3B (IntAct/BioGRID) [PMID 32296183]; LCE3C (IntAct/BioGRID) [PMID 25416956, 32296183]; LCE3D (IntAct/BioGRID) [PMID 32296183]; LCE3E (IntAct/BioGRID) [PMID 25416956, 32296183]; LCE4A (IntAct/BioGRID) [PMID 25416956]; LCE5A (IntAct/BioGRID) [PMID 32296183]; LELP1 (IntAct/BioGRID) [PMID 32296183]; LIMS2 (IntAct/BioGRID) [PMID 25416956]; LUZP4 (IntAct/BioGRID) [PMID 25416956]; MEOX2 (IntAct/BioGRID) [PMID 25416956, 32296183].
KRTAP10-5 interacts with MOBP (IntAct/BioGRID) [PMID 25416956]; MT1DP (IntAct/BioGRID) [PMID 25416956]; MXI1 (IntAct/BioGRID) [PMID 25416956]; NAA10 (IntAct/BioGRID) [PMID 25416956]; NBPF19 (BioGRID) [PMID 32296183]; NECTIN2 (IntAct/BioGRID) [PMID 25416956]; NOTCH2NLA (IntAct/BioGRID) [PMID 25416956, 32296183]; NOTCH2NLC (IntAct) [PMID 32296183]; NPDC1 (IntAct/BioGRID) [PMID 25416956]; NR4A1 (IntAct/BioGRID) [PMID 25416956]; NR4A3 (IntAct/BioGRID) [PMID 32296183]; NTAQ1 (IntAct/BioGRID) [PMID 25416956]; NUFIP2 (IntAct/BioGRID) [PMID 25416956, 32296183]; OTX1 (IntAct/BioGRID) [PMID 25416956, 32296183]; POM121L8P (BioGRID) [PMID 25416956]; POU4F2 (IntAct/BioGRID) [PMID 32296183]; PRKAB2 (IntAct/BioGRID) [PMID 25416956]; PRKAG1 (IntAct/BioGRID) [PMID 32296183]; PRR13 (IntAct/BioGRID) [PMID 25416956]; RBP3 (IntAct/BioGRID) [PMID 32296183]; SCNM1 (IntAct/BioGRID) [PMID 25416956]; SHFL (IntAct/BioGRID) [PMID 25416956, 32296183]; SLC23A1 (IntAct/BioGRID) [PMID 25416956]; SLC6A20 (IntAct/BioGRID) [PMID 25416956]; SMCP (IntAct/BioGRID) [PMID 25416956].
KRTAP10-5 interacts with SPACA9 (IntAct/BioGRID) [PMID 25416956]; SPATA3 (BioGRID) [PMID 25416956]; SPRY1 (IntAct/BioGRID) [PMID 25416956]; SPRY2 (IntAct/BioGRID) [PMID 25416956]; STK16 (IntAct/BioGRID) [PMID 25416956]; TBC1D16 (BioGRID) [PMID 25416956]; THAP10 (IntAct/BioGRID) [PMID 25416956]; TNP2 (IntAct/BioGRID) [PMID 25416956]; TNS2 (IntAct/BioGRID) [PMID 25416956]; TRIM42 (IntAct/BioGRID) [PMID 32296183]; TRPV6 (BioGRID) [PMID 25416956]; TULP3 (IntAct/BioGRID) [PMID 25416956]; TXNDC5 (BioGRID) [PMID 25416956]; TYMSOS (IntAct/BioGRID) [PMID 25416956]; UTP23 (IntAct/BioGRID) [PMID 25416956]; WT1 (IntAct/BioGRID) [PMID 27229929]; WT1-AS (IntAct/BioGRID) [PMID 25416956]; YY1 (IntAct/BioGRID) [PMID 32296183]; ZBTB24 (IntAct/BioGRID) [PMID 25416956]; ZBTB48 (IntAct/BioGRID) [PMID 25416956]; ZFYVE21 (IntAct/BioGRID) [PMID 25416956]; ZNF124 (IntAct/BioGRID) [PMID 32296183]; ZNF20 (IntAct/BioGRID) [PMID 25416956]; ZNF264 (BioGRID) [PMID 25416956]; ZNF273 (IntAct/BioGRID) [PMID 25416956].
KRTAP10-5 interacts with ZNF286A (IntAct/BioGRID) [PMID 25416956]; ZNF32 (IntAct/BioGRID) [PMID 25416956]; ZNF320 (IntAct/BioGRID) [PMID 25416956]; ZNF329 (IntAct/BioGRID) [PMID 25416956]; ZNF34 (IntAct/BioGRID) [PMID 25416956]; ZNF417 (IntAct/BioGRID) [PMID 25416956]; ZNF433 (IntAct/BioGRID) [PMID 25416956]; ZNF439 (IntAct/BioGRID) [PMID 25416956]; ZNF440 (IntAct/BioGRID) [PMID 32296183]; ZNF559 (IntAct/BioGRID) [PMID 25416956, 29892012]; ZNF572 (IntAct/BioGRID) [PMID 25416956]; ZNF578 (IntAct/BioGRID) [PMID 32296183]; ZNF587 (IntAct/BioGRID) [PMID 25416956, 32296183]; ZNF670 (IntAct/BioGRID) [PMID 25416956]; ZNF679 (IntAct/BioGRID) [PMID 25416956]; ZNF696 (IntAct/BioGRID) [PMID 32296183]; ZNF697 (BioGRID) [PMID 25416956]; ZNF707 (IntAct/BioGRID) [PMID 25416956]; ZNF785 (IntAct/BioGRID) [PMID 25416956]; ZNF792 (IntAct/BioGRID) [PMID 25416956]; ZSCAN21 (IntAct/BioGRID) [PMID 25416956]; ZSCAN26 (IntAct/BioGRID) [PMID 25416956].